Microtus californicus: curated Gene Ontology annotations
Source: UniProt-GOA
Evidence codes: ISS sequence or structural similarity

mitochondrial inner membrane (cellular component, GO:0005743)
- MT-CYB (Cytochrome b): located in, ISS
